cortical actin cytoskeleton organization
Drosophila melanogaster, Gene Ontology annotations

A process that is carried out at the cellular level which results in the assembly, arrangement of constituent parts, or disassembly of actin-based cytoskeletal structures in the cell cortex, i.e. just beneath the plasma membrane.

Identifier: GO:0030866
Synonyms: actin cortex stabilization; cortical actin cytoskeleton organisation; cortical actin cytoskeleton stabilization
Parent terms: is a actin cytoskeleton organization; is a cortical cytoskeleton organization
Child terms with annotated genes: actin cortical patch organization (2); actomyosin contractile ring organization (28); assembly of apicomedial cortex actomyosin (3)
Aspect: biological process
Evidence codes: IBA biological aspect of ancestor; IEA electronic annotation; IGI genetic interaction; IMP mutant phenotype

Genes annotated directly (28):
- Sbf (SET domain binding factor): involved in, IMP PMID:22648168
- cv-c (crossveinless c): involved in, IMP PMID:15843408; IMP PMID:16818611; IMP PMID:18283112
- mtm (myotubularin): acts upstream of, IMP PMID:22648168
- Slik (Sterile20-like kinase): involved in, IMP PMID:18283112
- Hem (HEM-protein): involved in, IMP PMID:14588242; IBA
- Rho1 (Rho1): involved in, IMP PMID:15843408; IMP PMID:22648168; IMP PMID:36224221
- Galphao (G protein alpha subunit o): involved in, IMP PMID:16213218; IEA
- Pi3K68D (Phosphatidylinositol 3-kinase 68D): involved in, IMP PMID:22648168
- Rab11 (Rab11): involved in, IMP PMID:22648168
- sktl (skittles): involved in, IMP PMID:18948416
- Arpc4 (Actin-related protein 2/3 complex, subunit 4): involved in, IMP PMID:14588242
- Rac1 (Rac1): involved in, IMP PMID:22648168; IMP PMID:36224221
- osk (oskar): involved in, IMP PMID:32007453
- Abi (Abelson interacting protein): involved in, IMP PMID:14588242
- Rab21 (Rab21): involved in, IMP PMID:22648168
- SCAR (SCAR): involved in, IMP PMID:14588242
- Moe (Moesin): involved in, IMP PMID:18283112; IMP PMID:24413568
- btsz (bitesize): involved in, IMP PMID:24413568
- Galphai (G protein alpha subunit i): involved in, IMP PMID:16213218; IEA
- Fim (Fimbrin): involved in, IGI with zip PMID:25684354
- Arpc2 (Actin-related protein 2/3 complex, subunit 2): involved in, IMP PMID:14588242
- moody (moody): involved in, IMP PMID:16213218
- shi (shibire): involved in, IMP PMID:22648168
- Apc2 (Adenomatous polyposis coli 2): involved in, IMP PMID:21486956
- Cyfip (Cytoplasmic FMR1 interacting protein): involved in, IMP PMID:14588242
- DCP2 (Decapping protein 2): involved in, IMP PMID:32007453
- Cdc42 (Cell division cycle 42): involved in, IMP PMID:14588242
- loco (locomotion defects): involved in, IMP PMID:16213218

Genes annotated directly: involved in, IBA (10):
Act42A, Act57B, Act5C, Act79B, Act87E, Act88F, Arpc1, l(2)gl, Prm, Rok

Further genes annotated to more specific terms (27):
fwd, Cog7, tsr, scra, CG30183, chic, Septin1, sau, pav, brun, Septin2, fws, pbl, sti, Arp3, Exo84, Det, Septin5, vib, Septin4, ghi, pnut, bond, Sec8, crb,
polo, dia
